Organism: Homo sapiens
Source: DIANA-TarBase v9

Targets supported by PAR-CLIP (56):
- LARP1 (La ribonucleoprotein 1, translational regulator)
- SNX11 (sorting nexin 11)
- LPAR1 (lysophosphatidic acid receptor 1)
- IER3IP1 (immediate early response 3 interacting protein 1)
- COPS7B (COP9 signalosome subunit 7B)
- ZMYM3 (zinc finger MYM-type containing 3)
- FRAT2 (FRAT regulator of Wnt signaling pathway 2)
- SAMD11 (sterile alpha motif domain containing 11)
- LCOR (ligand dependent nuclear receptor corepressor)
- FAM234B (family with sequence similarity 234 member B)
- MGAM2 (maltase-glucoamylase 2 (putative))
- MAP3K21 (mitogen-activated protein kinase kinase kinase 21)
- SRSF2 (serine and arginine rich splicing factor 2)
- ZNF219 (zinc finger protein 219)
- FERMT2 (FERM domain containing kindlin 2)
- MYCBP2 (MYC binding protein 2)
- TFRC (transferrin receptor)
- BRD4 (bromodomain containing 4)
- DR1 (down-regulator of transcription 1)
- ZBTB4 (zinc finger and BTB domain containing 4)
- CHD1 (chromodomain helicase DNA binding protein 1)
- BBX (BBX high mobility group box domain containing)
- AGAP1 (ArfGAP with GTPase domain, ankyrin repeat and PH domain 1)
- CHSY1 (chondroitin sulfate synthase 1)
- TOR1AIP1 (torsin 1A interacting protein 1)
- SLC25A3 (solute carrier family 25 member 3)
- PSMD6 (proteasome 26S subunit, non-ATPase 6)
- RAF1 (Raf-1 proto-oncogene, serine/threonine kinase)
- DLGAP4 (DLG associated protein 4)
- PLXNB3 (plexin B3)
- NRAS (NRAS proto-oncogene, GTPase)
- DDR1 (discoidin domain receptor tyrosine kinase 1)
- PWWP3A (PWWP domain containing 3A, DNA repair factor)
- DDX3X (DEAD-box helicase 3 X-linked)
- EMP2 (epithelial membrane protein 2)
- NACC1 (nucleus accumbens associated 1)
- PURA (purine rich element binding protein A)
- ZBTB10 (zinc finger and BTB domain containing 10)
- MTHFD2 (methylenetetrahydrofolate dehydrogenase (NADP+ dependent) 2, methenyltetrahydrofolate cyclohydrolase)
- TBP (TATA-box binding protein)
- ZNF514 (zinc finger protein 514)
- TRIM37 (tripartite motif containing 37)
- LGALSL (galectin like)
- C1orf226 (chromosome 1 open reading frame 226)
- SRRM2 (serine/arginine repetitive matrix 2)
- ABCF1 (ATP binding cassette subfamily F member 1)
- RPS6 (ribosomal protein S6)
- TNRC6A (trinucleotide repeat containing adaptor 6A)
- ATP6V1C1 (ATPase H+ transporting V1 subunit C1)
- SLC1A5 (solute carrier family 1 member 5)
- AFF4 (ALF transcription elongation factor 4)
- JAKMIP2 (janus kinase and microtubule interacting protein 2)
- EPHA7 (EPH receptor A7)
- KLHL15 (kelch like family member 15)
- WARS1 (tryptophanyl-tRNA synthetase 1)
- TGIF2 (TGFB induced factor homeobox 2)

microRNA: hsa-miR-4291
